Organism: Homo sapiens
Source: Harmonizome dataset COMPARTMENTS Curated Protein Localization Evidence Scores
Set type: cellular component
Association: protein-cellular component associations by integrating evidence from manual literature curation
Measurement: association by literature curation

Genes (10):
NOP14, UTP20, RPS7, UTP11, UTP23, WDR36, TBL3, ALG11, FCF1, UTP14A

Gene list: small-subunit processome
A large ribonucleoprotein complex that is an early preribosomal complex. In S. cerevisiae, it has a size of 80S and consists of the 35S pre-rRNA, early-associating ribosomal proteins most of which are part of the small ribosomal subunit, the U3 snoRNA and associated proteins. (Gene Ontology, GO_0032040)
